Imperata cylindrica: curated Gene Ontology annotations
Source: UniProt-GOA
Evidence codes: ISS sequence or structural similarity

L-malate dehydrogenase (NAD+) activity (molecular function, GO:0030060)
- P84209 (Malate dehydrogenase, mitochondrial): enables, ISS

phosphopyruvate hydratase activity (molecular function, GO:0004634)
- P84208 (Enolase): enables, ISS
